Organism: Homo sapiens
Source: DGIdb

Targets (12):
- ABCC1 (ATP binding cassette subfamily C member 1 (ABCC1 blood group)): TEND, TTD, TdgClinicalTrial
- ABCC2 (ATP binding cassette subfamily C member 2): TEND, TdgClinicalTrial
- ALDH1A1 (aldehyde dehydrogenase 1 family member A1): DTC
- CYP3A4 (cytochrome P450 family 3 subfamily A member 4): DTC, PharmGKB
- EHMT2 (euchromatic histone lysine methyltransferase 2): DTC
- FPR1 (formyl peptide receptor 1): inhibitor; DTC, GuideToPharmacology
- HPGD (15-hydroxyprostaglandin dehydrogenase): DTC
- KDM4E (lysine demethylase 4E): DTC
- NR1I2 (nuclear receptor subfamily 1 group I member 2): PharmGKB
- SLC22A12 (solute carrier family 22 member 12): inhibitor; ChEMBL, GuideToPharmacology
- UGT1A9 (UDP glucuronosyltransferase family 1 member A9): PharmGKB
- VDR (vitamin D receptor): DTC

Compound: SULFINPYRAZONE
